NR4A1 (Homo sapiens): relations recorded in MSigDB transcription factor motif sets

NR4A1 has its expression controlled by AHR; ATF6; BACH2; CBFA2T2; CBFA2T3; CEBPD; E4F1; ESRRA; FOXA1; FOXD1; FOXD3; FOXF2; FOXJ1; FOXO4; FOXQ1; GTF2A1; GTF2A2; HNF4A; ITGAL; LMO2; MEF2A; MYOD1; NR2F2; PAX3; PAX4.
NR4A1 has its expression controlled by PITX2; REPIN1; RUNX1; SOX5; SOX9; SP1; SREBF1; SRF; SRY; STAT3; STAT4; STAT5A; TBP; TCF3; TEAD1; ZBTB14.